# HP_AUTOIMMUNE_ANTIBODY_POSITIVITY

Organism: Homo sapiens
Source: MSigDB 2026.2.Hs, Human Phenotype Ontology

Autoimmune antibody positivity. The presence of an antibody in the blood circulation that is directed against the organism's own cells or tissues. []

Members (196):
FLNA, RAPSN, IL12RB1, C1QC, FASLG, ACTB, NLRP1, OTULIN, ITCH, SERPINA1, HNF1A, AIRE, ADA2, ADA, CD274, CLPB, ANKRD55, APPL1, CDK4, PGM3, SAT1, FCGR3B, PDX1, RHCE, SRP19,
SOCS1, NFKBIL1, CHRNE, UBE2L3, PLEC, CHRNA1, TLR7, HYMAI, MPL, KIAA0319L, FLT3LG, IL12A, CR2, COL4A6, RFXANK, TSHB, CYBC1, STX16, PREPL, NEUROD1, HLA-DQB1, DOCK11, TCIRG1, HLA-DPB1, SOX17,
CMPK2, RHAG, BANK1, ACP5, RASGRP1, ARPC1B, CSF2RB, IRAK1, RIPK1, MUSK, CTNNB1, PXK, TRHR, SHARPIN, STAT3, C1QB, PRTN3, BLK, NARS2, IFNG, C4B, SPP1, HNF4A, PRKCD, CCN6,
PAX4, STAT4, ITGAM, CEL, CTSA, DOK7, CARD10, TRAF3, GFI1, TNIP1, POMP, ETS1, COL4A5, THRB, COPA, CTLA4, RAG1, PLAGL1, ELANE, DNAJC3, KCNJ11, UBA1, PTPN2, KLF11, INS,
HLA-B, MMEL1, ITPR3, TSHR, TERT, SPIB, DNASE1, TAP2, HLA-DPA1, IGHG1, MS4A1, FADD, MECP2, PDCD1, FCGR2A, PRF1, DEF6, CD247, DNASE1L3, CASP10, TNFAIP3, CIITA, GLIS3, NFKB2, PLCG2,
IL2RB, CALR, LYN, CHAT, TREX1, PLCG1, IL2RA, TNPO3, FOXP3, TERC, FCGR2C, CD244, RFC4, CHRND, DGKE, GCK, TRMT10A, TNFSF15, RNU6ATAC, CHRNB1, COLQ, IL10, STAT1, GNAS, PTPN22,
BACH2, LACC1, EIF2AK4, IFNGR1, TLR8, FBN1, MPV17, TNFSF4, EMD, ALG14, IRF5, HLA-DRB1, MMP2, RHD, TOP2B, TG, JAK2, PTCRA, ABCC8, GRIN2A, C4A, GALE, PLD4, SLC7A7, ICOSLG,
CBLIF, JAZF1, POU2AF1, TET2, LBR, CSF2RA, OAS2, SBDS, FAS, STING1, DUT, TBXAS1, SCN4A, ZFP57, FCGR2B, NOTCH3, FOXE1, WAS, IKZF2, SLC22A4, GNE

Exact source: HP:0030057
